GO term: kinesin II complex
Species: Canis lupus familiaris
Database: Gene Ontology annotations
Description: A complex consisting of two distinct motor subunits that form a heterodimer complexed with a third non-motor accessory subunit, the kinesin associated protein or KAP; the KIF3 heterodimer interacts via its C-terminal portion with KAP, which is thought to regulate the binding of the motor to cargo membranes.
Identifier: GO:0016939
Parent terms: is a kinesin complex
Aspect: cellular component
Evidence codes: IBA biological aspect of ancestor; IEA electronic annotation

Genes annotated directly (3):
- KIF3A (kinesin family member 3A): part of, IEA
- KIF3B (kinesin family member 3B): part of, IEA
- KIFAP3 (kinesin associated protein 3): part of, IBA; IEA
